Gene list: HGTP anticodon
Species: Homo sapiens
Database: Enrichr library Pfam Domains 2019
Set type: genes whose proteins contain a domain or belong to a family
Resource: https://pfam.xfam.org/

Genes (9):
GARS1, PARS2, TARS3, HARS2, TARS2, POLG2, TARS1, HARS1, EPRS1
